Gene set: calcium ion transmembrane transport
Species: Homo sapiens
Database: Harmonizome dataset GO Biological Process Annotations 2025
Description: A process in which a calcium ion is transported from one side of a membrane to the other by means of some agent such as a transporter or pore. (Gene Ontology, GO_0070588)
Link: http://amigo.geneontology.org/amigo/term/GO:0070588
Set type: biological process
Association: gene-biological process associations from curated gene annotations
Measurement: association by literature curation

Genes (88):
TRPC7, SLC25A23, PMPCB, TRPM4, TRPV3, TRPC4, P2RX6, TMEM165, CACNA1S, TRPV1, P2RX1, TRPM5, SLC8B1, TRPC5, CACNA2D4, TRPC1, ORAI1, TRPV5, P2RX4, TRPM1, PKD1L3, SLC8A3, MCU, CACNB2, GHITM,
GAS6, TRPA1, SLC24A4, ATP2C2, SLC24A3, ITGAV, NALCN, SLC35G1, P2RX5, PRKD2, SLC24A5, CACNG1, ASPH, CACNA1D, CACNA1C, MCOLN2, CACNA2D1, MCOLN3, MICU1, MCUR1, GRIN2D, PKD1, CACNB1, GRIN2B, P2RX7,
TRPM6, GPRIN1, MCOLN1, GRIN2A, LETM2, RYR3, P2RX3, TRPM3, MICU2, TRPM7, SLC8A1, TRPM8, CACNA1A, TRPV6, TRPC4AP, ATP2B3, ATP2B4, TRPV2, SMDT1, GRIN2C, TRPM2, LETM1, TRPC6, CACNA1G, CACNB3,
SLC8A2, TRPC3, ATP2C1, ATP2A2, ATP2B1, TRPV4, ANO6, SLC24A1, TMCO1, P2RX2, ATP2A3, MCUB, ATP2A1
